# MTERF3 (mitochondrial transcription termination factor 3)

Organism: Homo sapiens
Source: ChEA3 tissue library, lymphatic
Content: genes co-expressed with the factor in samples of this tissue

Co-expressed genes (300):
PTGES3 MED7 TSEN15 SRP9 MTRES1 FKBP3 FASTKD3 IER3IP1 PSMA4 MRPL16 DUS4L ORMDL1 PSMG2 COPZ1 FANCL SAXO6 UBA3 PSMC6 YIPF1 ACP1 RBM22 PPIH MICU2 GAR1 TIPRL
CAPZA1 VPS29 ARPC3 BRIX1 ERH GEMIN8 NAA20 PPP6C CENPQ DNAJC2 CENPH RTRAF ARV1 PDCD5 TMEM218 LTV1 DUT CHAC2 CACYBP POP7 OSTC C11orf98 EXOSC8 MRPL1 TAF11
SF3A3 YTHDF2 BNIP1 MFF SUMO1 NUP85 PSMA1 CIAO2A PPIA PSMD13 TIMM8A ZNF354A TAF7 PSMA3 MIS18A ZDHHC6 RPF2 SRSF1 ATP5PB PMPCB DCAF13 CH17-258A22.4 PPP2R3C GTF2F2 TOMM5
UBLCP1 RUMY2 CBX3 CENPU FARSB CTD-2510F5.6 MRPL9 ATP5F1C TIMM17A ANAPC7 TGDS KARS1 STRAP BTF3 TRIAP1 SRSF3 MDH1 SLC35B3 ARMC1 DENR DBF4 MRPL18 HMGN1 RPF1 CHCHD1
CNBP SNRPC HAUS1 NUFIP1 POP4 ATP23 RUMY1 GNPAT PDZD11 MALSU1 PPP2CA PSMB1 RRP9 KYAT3 MRPL13 NUP42 SUB1 NDUFAF4 CIAO1 SNRPA1 NRDC SNRPD3 AAGAB ZNF691 CH507-9B2.9
COMMD8 HPRT1 XTBD1 COQ3 SHLD3 SNRPG GSKIP RAD54B RAN EXOSC9 CCT6A RP11-686D22.3 FRG1 GOLT1B RWDD3 RFC5 ZCCHC10 APOO EEF1AKMT1 SOD1 RFC2 TMEM126B GNG5 SRSF10 SLC25A46
UBE2T TRAPPC3 TMEM230 PSMA5 HNRNPK ALG6 SF3B6 CCT4 TTC32 SUCLG1 SFR1 ITPA NDUFS3 ATP5IF1 ELP5 ASNSD1 LRR1 MRPL58 H3-3A NMI IFT25 SDHAF3 EIF2B1 UPRT BTF3L4P2
UTP18 COMMD3 RP4-635E18.9 ATP5MC2 ZNF195 PPCS TDP2 MRFAP1L1 FTSJ1 POLR3F CHCHD2 METTL23 NDUFB3 ACTR6 LSM2 TPRKB SF3B4 ZSCAN21 NUP54 TXNL1 TTC1 RAE1 CNOT8 TRMT13 MYL12B
MRPL40 SNRPA LYSET LAMTOR3 MTCP1 TMX3 NDUFA5 CDK5 NUDT5 BUB3 PSMC5 PSMD4 RLIG1 PYM1 PHF5A HSD17B10 ALKBH1 TDG SNAPIN ARPC5 POLE3 SUPT7L DEK DYNLT2B YAE1
MRPL11 CCDC73 ORC5 CCDC28A APTX FANCG MRPL28 RUMY4 RWDD4 SLC25A20 HAX1 POC5 UBE2A TBCC PPIL1 TCEA1 BUD23 HINT1 EXOSC1 HSPA9 CCT8 NUDT2 HPF1 MCM7 ABT1
HENMT1 ATP5F1E STIP1 DRG1 CALM2 MTFR2 STYXL1 MGME1 CIAO2B DSCC1 PSMB4 ENOPH1 MRPL21 DDIAS HTATSF1 BANF1 RPP30 MIX23 CDK7 EIF3J PSME2 CCDC51 SNRPB ACTR10 CLP1
EXOSC7 SPIN2B GHITM POLE2 DCUN1D5 WDR75 NOL11 TAF9 SNRNP27 METAP1D CHD1L KNSTRN FBXO4 STMP1 CTU2 SHLD1 CDPF1 PKMYT1 MZT1 DNAJC8 TMEM106C DCLRE1A TXN2 UFM1 ZBED8L
